Organism: Homo sapiens
Source: Enrichr library GO Biological Process 2026
Set type: genes annotated to a Gene Ontology biological process
Resource: http://www.geneontology.org/

Genes (20):
- AANAT (aralkylamine N-acetyltransferase)
- CLOCK (clock circadian regulator)
- DSCC1 (DNA replication and sister chromatid cohesion 1)
- EP300 (EP300 lysine acetyltransferase)
- ESCO1 (establishment of sister chromatid cohesion N-acetyltransferase 1)
- ESCO2 (establishment of sister chromatid cohesion N-acetyltransferase 2)
- FOXO1 (forkhead box O1)
- GTF2B (general transcription factor IIB)
- HAT1 (histone acetyltransferase 1)
- ING4 (inhibitor of growth family member 4)
- ING5 (inhibitor of growth family member 5)
- KAT2B (lysine acetyltransferase 2B)
- NAA11 (N-alpha-acetyltransferase 11, NatA catalytic subunit)
- NAA20 (N-alpha-acetyltransferase 20, NatB catalytic subunit)
- NAA50 (N-alpha-acetyltransferase 50, NatE catalytic subunit)
- NAA60 (N-alpha-acetyltransferase 60, NatF catalytic subunit)
- NAA80 (N-alpha-acetyltransferase 80, NatH catalytic subunit)
- NAT10 (N-acetyltransferase 10)
- SIRT1 (sirtuin 1)
- SPHK1 (sphingosine kinase 1)

Gene set: Protein Acetylation (GO:0006473)
